cnp
Homo sapiens, Harmonizome dataset GeneRIF Biological Term Annotations

2',3'-cyclic nucleotide 3' phosphodiesterase.  (NCBI Entrez Gene Database, 1267)

Set type: biological term
Association: gene-biological term associations from literature-supported statements describing functions of genes
Measurement: association by literature curation

Genes (13):
DPYSL2, NPPC, TSC22D1, CNP, NPR2, RTN4, NPPA, EDN1, NPPB, NPR3, OLIG2, MAG, NPR1
